lemma, flower
Oryza sativa, Plant Cell Marker DataBase

Plant Ontology: PO:0009037
Tissue: flower

Markers, bulk rna-seq evidence (5):
LOC4332264, Os09g0333500, LOC4338023, LOC4337055, LOC4338021

Markers, experimental evidence (10):
- LOC_Os03g11614: PMID 10852934, 15208396
- Os07g0592000: PMID 31300138
- LOC4334141 (MADS-box transcription factor 34-like): PMID 28018389, 31085810, 33450933
- LOC4332059 (MADS-box transcription factor 1-like): PMID 31806675
- LOC4330328 (MADS-box transcription factor 6-like): PMID 31806675, 31919631
- LOC107276238 (protein G1-like): PMID 33308141
- LOC4346133 (squamosa promoter-binding-like protein 16): PMID 30824000
- LOC4334841 (gibberellin 20 oxidase 1-like): PMID 33450933
- LOC4324859 (rop guanine nucleotide exchange factor 7): PMID 30062598
- LOC4342214 (MADS-box transcription factor 15-like): PMID 31085810
